Organism: Homo sapiens
Source: Enrichr library PheWeb 2019
Set type: genes mapped to variants associated with a trait
Resource: http://pheweb.sph.umich.edu/

Genes (19):
- ALDH1A3 (aldehyde dehydrogenase 1 family member A3)
- ARHGEF28 (Rho guanine nucleotide exchange factor 28)
- ARID1B (AT-rich interaction domain 1B)
- ATP23 (ATP23 metallopeptidase and ATP synthase assembly factor homolog)
- ATRN (attractin)
- BUD13 (BUD13 spliceosome associated protein)
- CCDC68 (coiled-coil domain containing 68)
- DACT1 (dishevelled binding antagonist of beta catenin 1)
- GPM6B (glycoprotein M6B)
- MAST4 (microtubule associated serine/threonine kinase family member 4)
- NAT14 (N-acetyltransferase 14 (putative))
- NBPF6 (NBPF member 6)
- PDLIM5 (PDZ and LIM domain 5)
- PTCHD4 (patched domain containing 4)
- RSRC1 (arginine and serine rich coiled-coil 1)
- TCF4 (transcription factor 4)
- TEKT1 (tektin 1)
- TLK1 (tousled like kinase 1)
- VTI1A (vesicle transport through interaction with t-SNAREs 1A)

Set: Open wound of lip and mouth
